MFAP4 (Homo sapiens): relations recorded in curated interaction databases

MFAP4 interacts with ADAM19 (BioGRID) [PMID 33961781]; ADAMTS7 (BioGRID) [PMID 33961781]; ADGRG1 (BioGRID) [PMID 33961781]; AGPAT1 (BioGRID) [PMID 33961781]; APEX1 (BioGRID) [PMID 28986522]; ARSB (BioGRID) [PMID 33961781]; ARSK (BioGRID) [PMID 33961781]; ART5 (BioGRID) [PMID 33961781]; AURKA (BioGRID) [PMID 23443559]; BDNF (BioGRID) [PMID 33961781]; BMP1 (BioGRID) [PMID 33961781]; BMP8B (BioGRID) [PMID 33961781]; BRD4 (BioGRID) [PMID 32416067]; CACNA2D2 (BioGRID) [PMID 33961781]; CEMIP (BioGRID) [PMID 33961781]; CERCAM (BioGRID) [PMID 33961781]; CHID1 (BioGRID) [PMID 33961781]; CHPF2 (BioGRID) [PMID 33961781]; CHRD (BioGRID) [PMID 33961781]; CHST12 (BioGRID) [PMID 33961781]; CHST14 (BioGRID) [PMID 33961781]; CILP2 (BioGRID) [PMID 33961781]; CLEC16A (BioGRID) [PMID 33961781]; COL18A1 (BioGRID) [PMID 33961781]; CRLF1 (BioGRID) [PMID 33961781].
MFAP4 interacts with CSPG4 (BioGRID) [PMID 33961781]; CSTF1 (BioGRID) [PMID 33961781]; CSTF3 (BioGRID) [PMID 33961781]; DDX28 (BioGRID) [PMID 33961781]; DNAJC3 (BioGRID) [PMID 33961781]; EDEM3 (BioGRID) [PMID 33961781]; ERC1 (BioGRID) [PMID 33961781]; FBN1 (IntAct) [PMID 22355679]; FGFR3 (BioGRID) [PMID 33961781]; FKBP15 (BioGRID) [PMID 33961781]; FOXRED2 (BioGRID) [PMID 33961781]; FUT11 (BioGRID) [PMID 33961781]; FUT8 (BioGRID) [PMID 33961781]; GALNS (BioGRID) [PMID 33961781]; GALNT18 (BioGRID) [PMID 33961781]; GCA (BioGRID) [PMID 33961781]; GPX8 (BioGRID) [PMID 33961781]; GRB2 (BioGRID) [PMID 19380743]; GUSB (BioGRID) [PMID 33961781]; HPSE (BioGRID) [PMID 33961781]; HS6ST2 (BioGRID) [PMID 33961781]; HYAL2 (BioGRID) [PMID 33961781]; IDUA (BioGRID) [PMID 33961781]; IL17RA (BioGRID) [PMID 33961781]; IRS1 (BioGRID) [PMID 10542261].
MFAP4 interacts with ISL2 (BioGRID) [PMID 33961781]; KCNAB2 (BioGRID) [PMID 33961781]; LAMA5 (BioGRID) [PMID 33961781]; LAMB2 (BioGRID) [PMID 33961781]; LAMB3 (BioGRID) [PMID 33961781]; LDB1 (BioGRID) [PMID 33961781]; LMF2 (BioGRID) [PMID 33961781]; LMX1B (BioGRID) [PMID 33961781]; LOXL1 (BioGRID) [PMID 33961781]; LOXL2 (BioGRID) [PMID 33961781]; LRFN3 (BioGRID) [PMID 33961781]; LRIG2 (BioGRID) [PMID 33961781]; LRPAP1 (BioGRID) [PMID 33961781]; MAN2A2 (BioGRID) [PMID 33961781]; MAN2B2 (BioGRID) [PMID 33961781]; MBTPS1 (BioGRID) [PMID 33961781]; MELK (BioGRID) [PMID 33961781]; METRN (BioGRID) [PMID 33961781]; METRNL (BioGRID) [PMID 33961781]; MGAT5 (BioGRID) [PMID 33961781]; MMP15 (BioGRID) [PMID 33961781]; NAAA (BioGRID) [PMID 33961781]; NAGLU (BioGRID) [PMID 33961781]; NOMO1 (BioGRID) [PMID 33961781]; NPTXR (BioGRID) [PMID 33961781].
MFAP4 interacts with NXPH4 (BioGRID) [PMID 33961781]; OAF (BioGRID) [PMID 33961781]; OCLN (IntAct/BioGRID) [PMID 28514442, 33961781]; OLFM2 (BioGRID) [PMID 33961781]; P3H3 (BioGRID) [PMID 33961781]; P3H4 (BioGRID) [PMID 33961781]; P4HB (BioGRID) [PMID 33961781]; PBXIP1 (BioGRID) [PMID 33961781]; PCSK6 (BioGRID) [PMID 33961781]; PEX1 (BioGRID) [PMID 33961781]; PLAU (BioGRID) [PMID 33961781]; PLXNA1 (BioGRID) [PMID 33961781]; PLXNA2 (BioGRID) [PMID 33961781]; PLXNA3 (BioGRID) [PMID 33961781]; POGLUT1 (BioGRID) [PMID 33961781]; POGLUT2 (BioGRID) [PMID 33961781]; POGLUT3 (BioGRID) [PMID 33961781]; POMGNT2 (BioGRID) [PMID 33961781]; PPHLN1 (BioGRID) [PMID 33961781]; PRF1 (BioGRID) [PMID 33961781]; PTPRU (BioGRID) [PMID 33961781]; QSOX1 (BioGRID) [PMID 33961781]; RDH13 (BioGRID) [PMID 33961781]; RNF115 (BioGRID) [PMID 22315970]; RPS4Y2 (BioGRID) [PMID 33961781].
MFAP4 interacts with SCARA3 (BioGRID) [PMID 33961781]; SELENON (BioGRID) [PMID 33961781]; SEMA3B (BioGRID) [PMID 33961781]; SEMA3C (BioGRID) [PMID 33961781]; SEMA6B (BioGRID) [PMID 33961781]; SFTPD (HPRD) [PMID 10542261]; SGSH (BioGRID) [PMID 33961781]; SLC25A46 (BioGRID) [PMID 33961781]; SLCO1A2 (BioGRID) [PMID 33961781]; SOX2 (BioGRID) [PMID 34732716]; SSBP2 (BioGRID) [PMID 33961781]; SSBP3 (BioGRID) [PMID 33961781]; SSBP4 (BioGRID) [PMID 33961781]; SUN2 (BioGRID) [PMID 33961781]; TASOR2 (BioGRID) [PMID 33961781]; TBC1D5 (BioGRID) [PMID 33961781]; TEX101 (IntAct/BioGRID) [PMID 30097533]; THBS1 (BioGRID) [PMID 33961781]; THSD4 (BioGRID) [PMID 33961781]; TIGD5 (BioGRID) [PMID 33961781]; TLE1 (BioGRID) [PMID 33961781]; TLE2 (BioGRID) [PMID 33961781]; TLE3 (BioGRID) [PMID 33961781]; TLE4 (BioGRID) [PMID 33961781]; TLE5 (BioGRID) [PMID 33961781].
MFAP4 interacts with TLL2 (BioGRID) [PMID 33961781]; TMEM131 (BioGRID) [PMID 33961781]; TMEM132A (BioGRID) [PMID 33961781]; TNFRSF6B (BioGRID) [PMID 33961781]; TNFSF13B (IntAct/BioGRID) [PMID 30833792]; TOR1B (BioGRID) [PMID 33961781]; TP53 (BioGRID) [PMID 23443559]; TTC13 (BioGRID) [PMID 33961781]; TTC17 (BioGRID) [PMID 33961781]; TUBB8 (BioGRID) [PMID 33961781]; UGGT2 (BioGRID) [PMID 33961781]; UGT8 (BioGRID) [PMID 33961781]; USP15 (BioGRID) [PMID 33378683]; UXS1 (BioGRID) [PMID 33961781]; VPS35 (BioGRID) [PMID 33961781]; ZNF589 (BioGRID) [PMID 33961781].